Organism: Gallus gallus
Source: Gene Ontology annotations
Aspect: biological process
Evidence codes: IEA electronic annotation

Genes annotated directly (2):
- PLA2G10 (phospholipase A2 group X): involved in, IEA
- PLA2G7 (phospholipase A2 group VII): involved in, IEA

GO term: platelet activating factor catabolic process
The chemical reactions and pathways resulting in the breakdown of platelet activating factor, 2-O-acetyl-1-O-octadecyl-sn-glycero-3-phosphocholine.
Identifier: GO:0062234
Synonyms: 2-O-acetyl-1-O-octadecyl-sn-glycero-3-phosphocholine catabolic process
Parent terms: is a glycerol ether catabolic process; is a platelet activating factor metabolic process; is a glycerophospholipid catabolic process
